Organism: Rattus norvegicus
Source: Gene Ontology annotations
Aspect: cellular component
Evidence codes: IBA biological aspect of ancestor; IDA direct assay; IEA electronic annotation; ISO sequence orthology; ISS sequence or structural similarity; TAS traceable author statement

Genes annotated directly (43):
- Abcc9 (ATP binding cassette subfamily C member 9): located in, IDA PMID:21328565
- Acr (acrosin): is active in, IBA | located in, TAS PMID:8037773; IDA PMID:8601690; IEA; ISO
- Actl9b (actin-like 9b): located in, ISS; IEA
- Adam2 (ADAM metallopeptidase domain 2): located in, IDA PMID:9358007
- Adcy3 (adenylate cyclase 3): located in, IDA PMID:32603211
- Arsa (arylsulfatase A): located in, IDA PMID:15503159
- Bmf (Bcl2 modifying factor): located in, IDA PMID:14668207
- Calr (calreticulin): located in, IDA PMID:8453984
- Capza3 (capping actin protein of muscle Z-line subunit alpha 3): located in, IDA PMID:9406198
- Cd46 (CD46 molecule): located in, IDA PMID:15601919
- Cfap119 (cilia and flagella associated protein 119): located in, IDA PMID:27032685; IEA
- Csnk2a2 (casein kinase 2 alpha 2): located in, IDA PMID:19711102
- Ctnna1 (catenin alpha 1): located in, IDA PMID:16755864
- Ctsh (cathepsin H): located in, IDA PMID:12838426
- Cyp51 (cytochrome P450, family 51): located in, IDA PMID:10927636
- Drd2 (dopamine receptor D2): located in, IDA PMID:16924680
- Enkur (enkurin, TRPC channel interacting protein): is active in, IBA | located in, ISO
- Fabp9 (fatty acid binding protein 9): located in, IDA PMID:7958448
- Gapdhs (glyceraldehyde-3-phosphate dehydrogenase, spermatogenic): located in, TAS PMID:12672126
- Gnal (G protein subunit alpha L): located in, IDA PMID:32603211
- Gnat3 (G protein subunit alpha transducin 3): located in, IDA PMID:17021831
- Hyal5 (hyaluronoglucosaminidase 5): is active in, IBA | located in, IEA
- Itga1 (integrin subunit alpha 1): located in, IDA PMID:9202984
- Itgb1 (integrin subunit beta 1): located in, IDA PMID:9202984
- Kcnj11 (potassium inwardly-rectifying channel, subfamily J, member 11): located in, IDA PMID:21328565
- Kit (KIT proto-oncogene receptor tyrosine kinase): located in, IDA PMID:9123725
- Klk1 (kallikrein 1): located in, IDA PMID:12558526
- Loxl1 (lysyl oxidase-like 1): located in, IDA PMID:22382377
- Lypd4 (Ly6/Plaur domain containing 4): is active in, IEA; ISO
- Notch1 (notch receptor 1): located in, IDA PMID:11700865
- Nudt1 (nudix hydrolase 1): located in, IDA PMID:11817101; IEA
- Omp (olfactory marker protein): located in, IDA PMID:32603211
- Pdia3 (protein disulfide isomerase family A, member 3): located in, IDA PMID:23317155
- Ppfia3 (PPFI scaffold protein A3): located in, IDA PMID:23124857; IEA; ISO
- Prkg1 (protein kinase cGMP-dependent 1): located in, IDA PMID:15713832
- Scnn1a (sodium channel epithelial 1 subunit alpha): located in, IDA PMID:29453757; IEA
- Sh3gl3 (SH3 domain containing GRB2 like 3, endophilin A3): located in, IDA PMID:15225413
- Skil (SKI-like proto-oncogene): located in, IDA PMID:19526521
- Spam1 (sperm adhesion molecule 1): is active in, IBA | located in, ISO
- Spata31 (spermatogenesis associated 31): located in, IDA PMID:16924657
- Tbxa2r (thromboxane A2 receptor): located in, IDA PMID:7649122
- Tmprss12 (transmembrane serine protease 12): is active in, IBA | located in, ISO
- Txndc8 (thioredoxin domain containing 8): located in, IDA PMID:15181017; IEA; ISO

Genes annotated directly: located in, ISS; IEA; ISO (11):
- Actrt1 (actin-related protein T1)
- Dpep3 (dipeptidase 3)
- Fam220a (family with sequence similarity 220, member A)
- Mycbpap (Mycbp associated protein)
- Pla2g10 (phospholipase A2, group X)
- Plcz1 (phospholipase C, zeta 1)
- Prkaca (protein kinase cAMP-activated catalytic subunit alpha)
- Slc9a8 (solute carrier family 9 member A8)
- Spacdr (sperm acrosome developmental regulator)
- Spata1 (spermatogenesis associated 1)
- Tex101 (testis expressed 101)

Genes annotated directly: located in, IEA; ISO (25):
- Ift20 (intraflagellar transport 20)
- Cfap65 (cilia and flagella associated protein 65)
- Septin12 (septin 12)
- Atp8b3 (ATPase phospholipid transporting 8B3)
- Tekt3 (tektin 3)
- Spag17 (sperm associated antigen 17)
- Tssk2 (testis-specific serine kinase 2)
- Spaca1 (sperm acrosome associated 1)
- Fndc3a (fibronectin type III domain containing 3a)
- Rcbtb2 (RCC1 and BTB domain containing protein 2)
- Pomt1 (protein-O-mannosyltransferase 1)
- Spaca7 (sperm acrosome associated 7)
- Capn11 (calpain 11)
- Spaca4 (sperm acrosome associated 4)
- Osbp2 (oxysterol binding protein 2)
- Tbc1d21 (TBC1 domain family, member 21)
- Rab2b (RAB2B, member RAS oncogene family)
- Knl1 (kinetochore scaffold 1)
- Akap3 (A-kinase anchoring protein 3)
- Atp8b5 (ATPase, class I, type 8B, member 5)
- Ccdc62 (coiled-coil domain containing 62)
- Hexb (hexosaminidase subunit beta)
- Stk31 (serine threonine kinase 31)
- Acrv1
- Eppin (epididymal peptidase inhibitor)

Genes annotated directly: is active in, IBA | located in, ISS; IEA; ISO (6):
Hyal3 Tcp11 Lyzl4 Cabs1 Spink2 Acrbp

Genes annotated directly: located in, ISS; ISO (5):
- Actl7a (actin-like 7a)
- Cxadr (CXADR cell adhesion molecule)
- Gpx5 (glutathione peroxidase 5)
- Izumo1 (izumo sperm-oocyte fusion 1)
- Pcsk4 (proprotein convertase subtilisin/kexin type 4)

Genes annotated directly: located in, ISO (33):
Abhd2 Actl9 Atp6v0a2 Atp6v1e2 C4bpa Calcr Cct6a Cep131 Crcp Ct55 Dkkl1 Dnajb3 Dynlt4 Glipr1l1 Ica1l Il4i1 Kiaa1210 Ly6k Ncf2 Pate4b Prss37 Prss55 Rab3a Septin14 Slirp
Snapin Spaca6 Spag6l Stx1a Tcp1 Tex22 Try5 Vdac2

Genes annotated directly: is active in, IBA | located in, IEA; ISO (14):
- Catsper3 (cation channel, sperm associated 3)
- Catsper4 (cation channel, sperm associated 4)
- Fam170b (family with sequence similarity 170, member B)
- Iqcf1 (IQ motif containing F1)
- Iqub (IQ motif and ubiquitin domain containing)
- Lrguk (leucine-rich repeats and guanylate kinase domain containing)
- Mroh2b (maestro heat-like repeat family member 2B)
- Spaca3 (sperm acrosome associated 3)
- Spaca9 (sperm acrosome associated 9)
- Spesp1 (sperm equatorial segment protein 1)
- Tmem210 (transmembrane protein 210)
- Trim36 (tripartite motif-containing 36)
- Zpbp (zona pellucida binding protein)
- Zpbp2 (zona pellucida binding protein 2)

Genes annotated directly: located in, IEA (23):
- AABR07026557.1
- Ace3 (angiotensin I converting enzyme (peptidyl-dipeptidase A) 3)
- Adam15 (ADAM metallopeptidase domain 15)
- Arc (activity-regulated cytoskeleton-associated protein)
- Cdc42 (cell division cycle 42)
- Clk3 (CDC-like kinase 3)
- Dcxr (dicarbonyl and L-xylulose reductase)
- Dld (dihydrolipoamide dehydrogenase)
- Golga1 (golgin A1)
- Iqcf2 (IQ motif containing F2)
- Iqcf5 (IQ motif containing F5)
- LOC102550160 (IQ domain-containing protein F5-like)
- Morn3 (MORN repeat containing 3)
- Pramef27 (PRAME family member 27)
- Prss39 (protease, serine, 39)
- Rab2a (RAB2A, member RAS oncogene family)
- Racgap1 (Rac GTPase-activating protein 1)
- Spata16 (spermatogenesis associated 16)
- Sv2b
- Syt8 (synaptotagmin 8)
- Tssk1b (testis-specific serine kinase 1B)
- Tssk4 (testis-specific serine kinase 4)
- Vezt (vezatin, adherens junctions transmembrane protein)

Genes annotated directly: is active in, ISO (5):
- Abcg2 (ATP binding cassette subfamily G member 2)
- Clpsl2 (colipase-like 2)
- Cylc1 (cylicin 1)
- Fsip1 (fibrous sheath interacting protein 1)
- Tuba8 (tubulin, alpha 8)

Genes annotated directly: is active in, IBA (6):
Svs3b, Tcp11x2, Svs3a, Semg1, Lyzl6, Spaca5

Further genes annotated to more specific terms (24):
Bsg, Cav1, Cav2, Ccdc136, Cd46l1, Eqtn, Flot2, Ift88, Izumo3, Mfge8, Pkdrej, Pla1a, Rab6a, Serpina5, Slc2a3, Sun1, Tmco2, Tmem190, Tmem225, Tmem95, Trip11, Usp8, Vps13b, Zp3r

GO term: acrosomal vesicle
A structure in the head of a spermatozoon that contains acid hydrolases, and is concerned with the breakdown of the outer membrane of the ovum during fertilization. It lies just beneath the plasma membrane and is derived from the lysosome.
Identifier: GO:0001669
Synonyms: acrosomal granule; acrosome
Parent terms: is a secretory granule
Child terms with annotated genes: acrosomal membrane (39); acrosomal matrix (6); acrosomal lumen (2)
